Organism: Mus musculus
Source: Mouse Genome Informatics, Mammalian Phenotype annotations of single-gene genotypes

Genes whose perturbation gives this phenotype (6):
- Agt (angiotensinogen): Agt<tm1Afu>/Agt<tm1Afu> PMID:11606482
- Akr1b1 (aldo-keto reductase family 1 member B): Akr1b1<tm1Skc>/Akr1b1<tm1Skc> PMID:10913167
- Arsk (arylsulfatase K): Arsk<tm1b(KOMP)Wtsi>/Arsk<tm1b(KOMP)Wtsi> PMID:32856704
- Fgf10 (fibroblast growth factor 10): Fgf10<tm1Ska>/Fgf10<tm1Ska> PMID:11062007
- Fgf7 (fibroblast growth factor 7): Fgf7<tm1Efu>/Fgf7<tm1Efu> PMID:9876183
- Sdc4 (syndecan 4): Sdc4<tm1Tmu>/Sdc4<tm1Tmu> PMID:11304570

Further genes annotated to more specific terms (2):
- Cdkn1c (cyclin dependent kinase inhibitor 1C)
- Id2 (inhibitor of DNA binding 2)

Phenotype: abnormal kidney inner medulla morphology
any structural anomaly of the inner medullary region of the adult kidney containing collecting ducts and the long loops of Henle
Identifier: MP:0011333
Parent terms: is a abnormal kidney medulla morphology
Child terms with annotated genes: small inner medullary pyramid (2)
